myosin VII complex
Mus musculus, Gene Ontology annotations

A myosin complex containing a dimer of class VII myosin heavy chains and associated light chains. Myosin VII (240 kDa) is predicted to be a dimeric molecule with 5 IQ motifs and a tail region with a short stretch of coiled coil followed by two myosin-tail homology (MyTH4) domains, two talin-binding (FERM) domains and an SH3-domain.

Identifier: GO:0031477
Parent terms: is a unconventional myosin complex
Aspect: cellular component
Evidence codes: ISO sequence orthology

Genes annotated directly (1):
- Myo7a (myosin VIIA): part of, ISO
